Organism: Mus musculus
Source: CellMarker 2.0
Tissue: Stomach
Condition: Gastric Cancer

Marker genes (1):
- UEA1: experiment (PMID 30842212)

Cell type: Mucous cell, Stomach, Gastric Cancer
Cell Ontology: CL:0000319
Papers: Diverse tumour susceptibility in Collaborative Cross mice: identification of a new mouse model for human gastric tumourigenesis. Gut 2019 (PMID 30842212)
